regulation of triglyceride transport
Gallus gallus, Gene Ontology annotations

Any process that modulates the frequency, rate or extent of triglyceride transport.

Identifier: GO:1905883
Synonyms: regulation of triacylglycerol transport
Parent terms: is a regulation of acylglycerol transport
Regulates: regulates triglyceride transport
Child terms with annotated genes: positive regulation of triglyceride transport (3)
Aspect: biological process
Evidence codes: IEA electronic annotation

Genes annotated directly (2):
- ANGPTL3 (angiopoietin like 3): involved in, IEA
- ANGPTL4 (angiopoietin like 4): involved in, IEA

Further genes annotated to more specific terms (3):
- LPL (lipoprotein lipase)
- DENND5B (DENN domain containing 5B)
- LPCAT3 (lysophosphatidylcholine acyltransferase 3)
